# NKX1-2 (NK1 homeobox 2)

Organism: Homo sapiens
Source: ChEA3 tissue library, breast
Content: genes co-expressed with the factor in samples of this tissue

Co-expressed genes (300):
RP11-359P18.8, VGLL2, RP11-357G3.1, CRIPTOP7, TBC1D3P6, EEF1DP8, GEMIN2P1, TRMT112P7, DUX4L12, POU5F1P2, RP11-64C12.9, DNAJC19P2, OR9G9, IPPKP1, ASCL5, RP11-31H15.2, RFKP1, IGLCOR22-2, AC092568.1, CSTP1, RP11-85L21.5, RP11-368M16.5, AP000350.7, OR6C3, AHCYP4,
COX11P1, SPATA3, ZFYVE9P2, H2ACP1, HAND1, RP11-260A9.1, RP11-453D16.1, SLC47A1P1, PIK3R5, OR2W5, SRIP1, RPS12P27, GS1-388B5.5, OR13C6P, OR1L8, AP000457.2, RP11-34H11.3, RP11-5P18.11, RP11-468E2.6, IGHVII-30-1, ABT1P1, RP11-314A15.2, KRTAP23-1, RP5-1025A1.2, KLHL18,
OR7G1, SNX18P27, CEACAMP3, IGLV3-30, UBA52P5, PDX1, THAP7, CDK2AP2P2, LRRC14, MARK2P14, RP11-332G1.1, OR1M4P, OR10G3, NPFF, CCKAR, UBQLN4P1, AZIN2, MTCO2P24, TRBVB, FMO8P, CTD-2509G16.1, CHCHD2P8, RP11-59K5.1, SAPCD2P2, MTND1P26,
RP11-261B23.1, TMEM247, H2AZP1, RP11-326L9.2, PRLHR, GS1-388B5.4, RP4-657M3.2, GJD3, PAWRP1, RP11-793H13.10, IGHVII-31-1, ITGB7, OR5M12P, RP11-218C23.1, SPMIP10, SALL4P5, TREHP1, TNP1, EEF1GP7, CCR9, GGN, OR2S1P, MYBBP1A, AC006499.3, RP11-73M18.11,
RP11-876N24.1, RP5-879K22.1, RP11-438F14.10, SPHKAP, RP11-467D10.2, PCDHA2, WI2-2334D6.1, BUB1B-PAK6, RPS2P28, OR2G6, RP11-340I6.4, OR2G2, HTR6, RP11-812E19.5, CDRT15P1, Z84721.4, REG3A, RP11-379K17.2, KLK1, HCRTR1, MAF, DND1P1, RSPO3, RP1-31B8.1, RP11-123G9.1,
MUL1, IFNWP2, AC104389.32, FHIP1A, ENTR1P2, NIPA2P5, MTCO1P51, CTBP2P6, CAPNS1P1, CIMAP2, RP11-670N15.2, SMARCD1, SLC22A2, RP11-74M13.6, ANKRD54P1, MYH7, RP11-467H10.1, RPL7P43, AC018641.7, ITLN2, CH17-248H7.3, RP11-677O4.4, CROCCP1, SGCZ, SLC6A21P,
ATP6V1G1P3, OR2W4P, FRMD1, DUX4, ANHX, LL0XNC01-116E7.1, GLULP6, PEX16, PCDHA12, DAZAP2P1, SPATA31D2P, OR8J3, TUBA3GP, RP11-613F7.1, RPL7AP65, RP11-259G18.1, GUCY2F, ZDHHC19, HIRAP1, CAP1P2, CTF1, SLC35G4, RHBDL3, RP11-3M1.3, DRC2,
CHRNA6, IFT70A, RBM17P2, RP5-1119A7.11, BCRP4, CHCHD2P4, VDAC2P3, RP3-407E4.4, NIFKP9, MAST4, BTG1P1, RP11-764I5.1, RP11-368M16.9, POM121L14P, SAPCD2P4, MTND4P1, CCL3P1, RP5-1121H13.1, HMGN2P35, RP1-172N19.4, OR4G1P, AC005014.5, NUP210P2, PCDHA8, RP11-958J22.2,
LCE1E, AMMECR1L, AC004069.1, S1PR5, C5orf52, RP11-93I21.2, RPL35AP19, RP11-123N4.4, IQCF5, RP1-137F1.3, RP1-28C20.1, RP11-536C10.12, RP11-22N12.2, NPM1P2, SCMH1, RP11-471N19.1, RP11-367O10.1, OGFOD2, PRDM12, RP11-12A20.7, NMRK2, FAM182B, THRAP3P1, KATNBL1P1, CENPUP1,
RP5-837I24.1, LL0XNC01-221F2.2, KCNIP3, GORAB, GPR79P, RASGEF1A, RP11-385N17.3, RP11-85D18.1, RP11-146E23.2, MTCO2P33, ANKRD30BP3, MYNN, FAM90A20, AP001258.5, TNIP2, RP11-96J15.1, PCDHA9, STX1B, JMJD7, ZNF513, GRID2, NHLH1, LPAR2, ELFN1, TRIM15,
TCEA1P3, PRKAG3, AC027612.4, CLEC4M, GPS2P2, GRIN3A, MTND2P4, SNRPCP11, TMEM202, KLHDC8A, NAGPA, TOB2, PGAM1P2, CH507-236L23.2, CH507-338C24.2, IGLV3-32, OR5C1, SMAD7, LA16C-60G3.7, TMCO5B, RP11-613H2.1, SLC35E1P1, OTOP1, AC092646.1, RP11-449I17.9,
DUSP2, LMAN2, RP11-294C11.5, RP11-30M20.1, THEMIS3P, RP11-100G15.7, PRRG1, SLC45A1, FTMT, PMPCAP1, LL0YNC03-29C1.1, RTL4, RPL5P33, THAP4, IGKV1OR2-1, RP11-536C10.11, RAB19, KLHL22, RP11-1277A3.2, PTH, CES1P2, DEFB133, IGHV3-30-2, H2BC14, CD1B
